Signaling by high-kinase activity BRAF mutants
Homo sapiens, Harmonizome dataset Reactome Pathways 2024

Link: https://reactome.org/PathwayBrowser/#/R-HSA-6802948
Set type: pathway
Association: protein-pathway associations from curated pathways
Measurement: association by literature curation

Genes (36):
ACTB ACTG1 APBB1IP ARAF ARRB1 ARRB2 BRAF CNKSR1 CNKSR2 CSK FGA FGB FGG FN1 HRAS IQGAP1 ITGA2B ITGB3 KRAS KSR1 KSR2 MAP2K1 MAP2K2 MAPK1 MAPK3
MARK3 NRAS PEBP1 RAF1 RAP1A RAP1B SRC TLN1 VCL VWF YWHAB
